Organism: Homo sapiens
Source: Probes & Drugs

Targets (5):
- ADRA1A (adrenoceptor alpha 1A): cellular pActivity 8.65
- DRD2 (dopamine receptor D2): cellular pActivity 7.68
- HTR1A (5-hydroxytryptamine receptor 1A): biochemical pActivity 7.92
- HTR2A (5-hydroxytryptamine receptor 2A): cellular pActivity 9.52
- KCNH2 (potassium voltage-gated channel subfamily H member 2): cellular pActivity 7.46

Compound: PD092206
